larva Ce
Brugia malayi, WormBase development annotations

From the time after hatch till becomes adult.

Identifier: WBls:0000023
Parent terms: is a occurrent; is a nematode larval stage; part of postembryonic Ce

Genes expressed at this stage (1):
- Bma-dpy-31 (Uncharacterized protein;Zinc metalloproteinase toh-2 precursor, putative): WBPaper00035463
